Transcription factor: Ebf2 (early B cell factor 2) (part 2 of 5)
Species: Mus musculus
Database: TFLink, small- and large-scale evidence

Targets, continued:
Cts6, Ctsa, Ctsb, Ctsc, Ctsd, Ctsf, Ctsh, Ctsk, Ctsl, Ctso, Ctsq, Ctsw, Cttn, Cttnbp2, Cttnbp2nl, Ctu1, Ctu2, Ctxn1, Ctxn2, Ctxn3, Ctxnd1, Cubn, Cuedc1, Cuedc2, Cul1,
Cul2, Cul3, Cul4a, Cul4b, Cul5, Cul7, Cul9, Cuta, Cutal, Cutc, Cux1, Cux2, Cwc15, Cwc22, Cwc25, Cwc27, Cwf19l1, Cx3cl1, Cxadr, Cxcl1, Cxcl10, Cxcl12, Cxcl16, Cxcl17, Cxcl2,
Cxcl3, Cxcl5, Cxcl9, Cxcr4, Cxcr5, Cxxc1, Cxxc4, Cxxc5, Cyb561, Cyb561a3, Cyb561d1, Cyb561d2, Cyb5a, Cyb5b, Cyb5d1, Cyb5d2, Cyb5r1, Cyb5r2, Cyb5r3, Cyb5r4, Cyb5rl, Cyba, Cybc1, Cyc1, Cycs,
Cyct, Cyfip1, Cyfip2, Cyhr1, Cyld, Cym, Cyp11a1, Cyp11b1, Cyp17a1, Cyp1b1, Cyp20a1, Cyp21a1, Cyp24a1, Cyp26c1, Cyp27a1, Cyp2ab1, Cyp2c40, Cyp2c69, Cyp2d22, Cyp2d9, Cyp2j12, Cyp2j13, Cyp2j6, Cyp2j9, Cyp2u1,
Cyp2w1, Cyp39a1, Cyp3a13, Cyp46a1, Cyp4b1, Cyp4f13, Cyp4f14, Cyp4f15, Cyp4f17, Cyp4f39, Cyp4v3, Cyp4x1, Cyp51, Cypt12, Cypt3, Cyren, Cyrib, Cys1, Cysrt1, Cystm1, Cyth1, Cyth2, Cyth3, Cyyr1, Czib,
D130043K22Rik, D16Ertd472e, D17H6S53E, D2hgdh, D330020A13Rik, D3Ertd751e, D430019H16Rik, D430041D05Rik, D5Ertd579e, D630036H23Rik, D630044L22Rik, D630045J12Rik, D7Ertd443e, D830039M14Rik, D8Ertd738e, D930020B18Rik, D930048N14Rik, Daam1, Daam2, Dab1, Dab2, Dab2ip, Dach2, Dact1, Dact2,
Dact3, Dad1, Dag1, Dagla, Daglb, Dalrd3, Dand5, Dap, Dap3, Dapk1, Dapk2, Dapk3, Dapp1, Dars1, Dars2, Daw1, Daxx, Dazap1, Dazap2, Dbf4, Dbi, Dbil5, Dbn1, Dbndd2, Dbnl,
Dbp, Dbr1, Dbt, Dbx2, Dcaf1, Dcaf10, Dcaf11, Dcaf12, Dcaf13, Dcaf15, Dcaf17, Dcaf5, Dcaf6, Dcaf7, Dcaf8, Dcakd, Dcbld1, Dcbld2, Dcc, Dcdc2a, Dchs1, Dchs2, Dck, Dclk1, Dclk2,
Dclre1a, Dclre1b, Dclre1c, Dcp1a, Dcp1b, Dcp2, Dcph1, Dcps, Dcst1, Dct, Dctd, Dctn1, Dctn2, Dctn3, Dctn4, Dctn5, Dctn6, Dctpp1, Dcun1d1, Dcun1d2, Dcun1d3, Dcun1d4, Dcun1d5, Dcxr, Dda1,
Ddah1, Ddah2, Ddb1, Ddb2, Ddc, Ddhd1, Ddhd2, Ddi2, Ddias, Ddit3, Ddit4, Ddit4l, Ddn, Ddost, Ddr1, Ddr2, Ddrgk1, Ddt, Ddx1, Ddx10, Ddx11, Ddx17, Ddx18, Ddx19a, Ddx19b,
Ddx20, Ddx21, Ddx23, Ddx24, Ddx25, Ddx27, Ddx31, Ddx39a, Ddx39b, Ddx3x, Ddx3y, Ddx41, Ddx42, Ddx43, Ddx46, Ddx47, Ddx49, Ddx50, Ddx51, Ddx52, Ddx54, Ddx55, Ddx56, Ddx59, Ddx6,
Deaf1, Decr1, Decr2, Dedd, Dedd2, Def6, Def8, Defb10, Defb2, Defb21, Defb29, Defb33, Defb42, Defb9, Degs1, Degs2, Dek, Dele1, Dennd10, Dennd11, Dennd1a, Dennd1b, Dennd1c, Dennd2a, Dennd2b,
Dennd2c, Dennd2d, Dennd3, Dennd4a, Dennd4b, Dennd4c, Dennd5a, Dennd5b, Dennd6b, Denr, Depdc1a, Depdc1b, Depdc5, Depdc7, Depp1, Deptor, Dera, Derl1, Derl2, Derl3, Derpc, Des, Desi1, Desi2, Det1,
Deup1, Dexi, Dffa, Dffb, Dgat1, Dgat2, Dgcr2, Dgcr6, Dgcr8, Dgka, Dgkd, Dgke, Dgkg, Dgkh, Dgki, Dgkq, Dgkz, Dglucy, Dguok, Dhcr24, Dhcr7, Dhdds, Dhdh, Dhfr, Dhodh,
Dhps, Dhrs1, Dhrs11, Dhrs13, Dhrs3, Dhrs7, Dhrs7b, Dhrs9, Dhtkd1, Dhx15, Dhx16, Dhx29, Dhx30, Dhx32, Dhx33, Dhx34, Dhx35, Dhx36, Dhx37, Dhx38, Dhx40, Dhx57, Dhx58, Dhx8, Dhx9,
Diablo, Diaph1, Diaph2, Diaph3, Dicer1, Dido1, Dimt1, Dio3, Dip2a, Dip2b, Dip2c, Dipk1a, Dipk1b, Dipk1c, Dipk2a, Diras1, Diras2, Dis3, Dis3l, Dis3l2, Disc1, Disp1, Disp2, Disp3, Dixdc1,
Dkk1, Dkkl1, Dlat, Dlc1, Dld, Dlec1, Dleu7, Dlg1, Dlg2, Dlg3, Dlg4, Dlg5, Dlgap1, Dlgap2, Dlgap3, Dlgap4, Dlgap5, Dlk1, Dlk2, Dll1, Dll3, Dll4, Dlst, Dlx1, Dlx2,
Dlx3, Dlx4, Dlx5, Dlx6, Dmac1, Dmac2, Dmac2l, Dmap1, Dmbx1, Dmc1, Dmd, Dmgdh, Dmkn, Dmp1, Dmpk, Dmrt3, Dmrta1, Dmrta2, Dmrtb1, Dmtf1, Dmtn, Dmwd, Dmxl1, Dmxl2, Dna2,
Dnaaf1, Dnaaf10, Dnaaf19, Dnaaf2, Dnaaf3, Dnaaf4, Dnaaf5, Dnaaf6, Dnah1, Dnah10, Dnah12, Dnah14, Dnah17, Dnah2, Dnah3, Dnah5, Dnah6, Dnah7a, Dnah7b, Dnah9, Dnai1, Dnai2, Dnai3, Dnai4, Dnai7,
Dnaja1, Dnaja2, Dnaja3, Dnaja4, Dnajb1, Dnajb11, Dnajb12, Dnajb13, Dnajb14, Dnajb2, Dnajb3, Dnajb4, Dnajb5, Dnajb6, Dnajb8, Dnajb9, Dnajc1, Dnajc10, Dnajc11, Dnajc13, Dnajc14, Dnajc15, Dnajc16, Dnajc17, Dnajc18,
Dnajc19, Dnajc2, Dnajc21, Dnajc22, Dnajc24, Dnajc25, Dnajc27, Dnajc28, Dnajc3, Dnajc30, Dnajc4, Dnajc5, Dnajc6, Dnajc7, Dnajc8, Dnajc9, Dnal1, Dnal4, Dnali1, Dnase1l1, Dnase1l2, Dnase2a, Dner, Dnhd1, Dnlz,
Dnm1, Dnm1l, Dnm2, Dnm3, Dnmbp, Dnmt1, Dnmt3a, Dnmt3b, Dnmt3l, Dnpep, Dnph1, Dnttip1, Dnttip2, Doc2a, Doc2b, Dock1, Dock10, Dock11, Dock2, Dock3, Dock4, Dock5, Dock6, Dock7, Dock9,
Dohh, Dok1, Dok2, Dok3, Dok4, Dok5, Dok7, Dolk, Dolpp1, Donson, Dop1a, Dop1b, Dot1l, Dpcd, Dpep1, Dpep2, Dpf1, Dpf2, Dpf3, Dph1, Dph2, Dph3, Dph5, Dph6, Dph7,
Dpm1, Dpm2, Dpp10, Dpp3, Dpp4, Dpp6, Dpp7, Dpp8, Dpp9, Dppa2, Dppa3, Dpt, Dpy19l1, Dpy19l3, Dpy19l4, Dpy30, Dpyd, Dpys, Dpysl2, Dpysl3, Dpysl5, Dr1, Dram1, Dram2, Drap1,
Draxin, Drc1, Drc10, Drc11, Drc12, Drc2, Drc3, Drc5, Drc8, Drd1, Drd2, Drd4, Drg1, Drg2, Drgx, Drosha, Drp2, Dsc1, Dsc2, Dscam, Dscc1, Dse, Dsel, Dsg1a, Dsg2,
Dsg3, Dsn1, Dsp, Dst, Dstn, Dstyk, Dtd1, Dtd2, Dthd1, Dtl, Dtna, Dtnb, Dtnbp1, Dtwd1, Dtwd2, Dtx2, Dtx3, Dtx3l, Dtx4, Dtymk, Dus1l, Dus2, Dus3l, Dus4l, Dusp1,
Dusp10, Dusp11, Dusp12, Dusp13, Dusp14, Dusp15, Dusp16, Dusp18, Dusp19, Dusp2, Dusp22, Dusp23, Dusp26, Dusp28, Dusp3, Dusp4, Dusp5, Dusp6, Dusp7, Dusp8, Dut, Dux, Dvl1, Dvl3, Dxo,
Dydc1, Dym, Dynap, Dync1h1, Dync1i1, Dync1i2, Dync1li1, Dync1li2, Dync2h1, Dync2i1, Dync2li1, Dynll1, Dynll2, Dynlrb1, Dynlrb2, Dynlt1, Dynlt2b, Dynlt3, Dynlt4, Dyrk1a, Dyrk1b, Dyrk2, Dyrk3, Dyrk4, Dysf,
Dzank1, Dzip1, Dzip1l, Dzip3, E030018B13Rik, E030025P04Rik, E030030I06Rik, E130114P18Rik, E130116L18Rik, E130208F15Rik, E230025N22Rik, E2f1, E2f2, E2f3, E2f4, E2f5, E2f7, E2f8, E4f1, Eaf1, Eaf2, Eapp, Ears2, Ebag9, Ebf1,
Ebf2, Ebf3, Ebf4, Ebi3, Ebna1bp2, Ebp, Ebpl, Ecd, Ece1, Ece2, Ech1, Echdc1, Echdc2, Echdc3, Echs1, Eci1, Eci2, Eci3, Ecm1, Ecm2, Ecpas, Ecscr, Ecsit, Ect2, Ect2l,
Eda, Eda2r, Edar, Edaradd, Edc3, Edc4, Edem1, Edem2, Edem3, Edf1, Edil3, Edn1, Edn3, Ednra, Ednrb, Edrf1, Eea1, Eed, Eef1a1, Eef1akmt1, Eef1akmt2, Eef1akmt3, Eef1akmt4, Eef1b2, Eef1d,
Eef1e1, Eef1g, Eef2, Eef2k, Eef2kmt, Eefsec, Eeig1, Eeig2, Eepd1, Efcab11, Efcab12, Efcab14, Efcab3, Efcab6, Efcab7, Efcab8, Efcab9, Efcc1, Efemp1, Efemp2, Efhb, Efhc1, Efhd1, Efhd2, Efl1,
Efna2, Efna3, Efna5, Efnb1, Efnb2, Efnb3, Efr3a, Efs, Eftud2, Egf, Egfem1, Egfl7, Egflam, Egfr, Egln1, Egln2, Egr1, Egr2, Egr4, Ehbp1, Ehbp1l1, Ehd1, Ehd2, Ehd3, Ehd4,
Ehf, Ehhadh, Ehmt1, Ehmt2, Ei24, Eid1, Eid2, Eid2b, Eif1, Eif1a, Eif1ad, Eif1ax, Eif1b, Eif2a, Eif2ak1, Eif2ak2, Eif2ak3, Eif2ak4, Eif2b1, Eif2b2, Eif2b3, Eif2b4, Eif2b5, Eif2d, Eif2s1,
Eif2s2, Eif2s3x, Eif2s3y, Eif3a, Eif3b, Eif3c, Eif3d, Eif3e, Eif3f, Eif3g, Eif3h, Eif3i, Eif3j1, Eif3k, Eif3l, Eif3m, Eif4a1, Eif4a2, Eif4a3, Eif4b, Eif4e, Eif4e1b, Eif4e2, Eif4e3, Eif4ebp1,
Eif4ebp2, Eif4ebp3, Eif4enif1, Eif4g1, Eif4g2, Eif4g3, Eif4h, Eif5, Eif5a, Eif5a2, Eif5b, Eif6, Eipr1, Elac1, Elac2, Elapor1, Elapor2, Elavl1, Elavl2, Elavl4, Elf1, Elf2, Elf3, Elf4, Elf5,
Elfn1, Elfn2, Elk1, Elk3, Elk4, Ell, Ell2, Ell3, Elmo1, Elmo2, Elmo3, Elmod1, Elmod2, Elmod3, Eln, Eloa, Elob, Elobl, Eloc, Elof1, Elovl1, Elovl2, Elovl3, Elovl4, Elovl5,
Elovl6, Elovl7, Elp1, Elp2, Elp3, Elp4, Elp5, Elp6, Emb, Emc1, Emc10, Emc2, Emc3, Emc4, Emc6, Emc7, Emc8, Emc9, Emd, Eme1, Eme2, Emg1, Emid1, Emilin1, Emilin2,
Eml1, Eml2, Eml3, Eml4, Eml5, Eml6, Emp1, Emp2, Emp3, Emsy, Emx1, Emx2, En2, Enah, Enc1, Endod1, Endog, Endou, Endov, Eng, Engase, Enho, Enkd1, Enkur, Eno1,
Eno2, Eno3, Eno4, Enoph1, Enox1, Enox2, Enpep, Enpp2, Enpp3, Enpp4, Enpp5, Ensa, Entpd1, Entpd2, Entpd5, Entpd6, Entpd7, Entr1, Entrep1, Entrep2, Entrep3, Eny2, Eogt, Eomes, Ep300,
Ep400, Epb41, Epb41l1, Epb41l2, Epb41l3, Epb41l4a, Epb41l4b, Epb41l5, Epb42, Epc1, Epc2, Epg5, Epha1, Epha10, Epha2, Epha3, Epha4, Epha5, Epha6, Epha7, Epha8, Ephb1, Ephb2, Ephb3, Ephb4,
Ephb6, Ephx2, Ephx4, Epm2a, Epm2aip1, Epn1, Epn2, Epn3, Epo, Epop, Epor, Eprs1, Eps15, Eps15l1, Eps8, Eps8l1, Eps8l2, Epsti1, Epx, Eqtn, Eral1, Erap1, Erbb2, Erbb3, Erbb4,
Erbin, Erc1, Erc2, Ercc1, Ercc2, Ercc3, Ercc4, Ercc5, Ercc6, Ercc6l2, Ercc8, Ereg, Erfe, Erg, Erg28, Ergic1, Ergic2, Ergic3, Erh, Eri1, Eri2, Eri3, Erich1, Erich2, Erich3,
Erich4, Erich6, Erich6b, Erlec1, Erlin1, Erlin2, Ermap, Ermard, Ermardl1, Ermardl2, Ermn, Ermp1, Ern1, Ero1a, Ero1b, Erp29, Erp44, Errfi1, Esam, Esco1, Esco2, Esd, Esf1, Esp18, Espl1,
Espn, Esr1, Esr2, Esrp1, Esrp2, Esrra, Esrrb, Esrrg, Ess2, Esyt1, Esyt2, Etaa1, Etf1, Etfa, Etfb, Etfbkmt, Etfdh, Etfrf1, Etl4, Etnk1, Etnk2, Etnppl, Ets1, Ets2, Etv1,
Etv2, Etv3, Etv4, Etv5, Etv6, Eva1b, Eva1c, Evc, Evc2, Evi2a, Evi2b, Evi5, Evi5l, Evl, Evpl, Evx1, Ewsr1, Exd1, Exo1, Exo5, Exoc1, Exoc1l, Exoc2, Exoc3, Exoc3l2,
Exoc4, Exoc5, Exoc6, Exoc6b, Exoc7, Exoc8, Exog, Exosc1, Exosc10, Exosc2, Exosc3, Exosc4, Exosc5, Exosc7, Exosc8, Exosc9, Ext1, Ext2, Extl1, Extl2, Extl3, Eya1, Eya3, Ezh1, Ezh2,
Ezhip, Ezr, F10, F11r, F13b, F2, F2r, F2rl2, F3, F5, F7, F8, F8a, F930015N05Rik, Fa2h, Faah, Faap100, Faap20, Faap24, Fabp3, Fabp4, Fabp5, Fabp7, Fadd, Fads1,
Fads2, Fads3, Fads6, Faf1, Fah, Fahd1, Fahd2a, Faim, Faiml, Fam110a, Fam110b, Fam110d, Fam111a, Fam114a1, Fam114a2, Fam117a, Fam117b, Fam120a, Fam120b, Fam124a, Fam124b, Fam131a, Fam131b, Fam133b, Fam135a,
Fam135b, Fam13a, Fam13b, Fam13c, Fam149a, Fam149b, Fam151b, Fam161a, Fam161b, Fam162a, Fam163b, Fam167a, Fam168a, Fam168b, Fam169a, Fam169b, Fam171a1, Fam171a2, Fam171b, Fam174b, Fam174c, Fam178b, Fam180a, Fam181a, Fam181b,
Fam184a, Fam185a, Fam186a, Fam187b, Fam193a, Fam193b, Fam199x, Fam204a, Fam20a, Fam20b, Fam20c, Fam216a, Fam216b, Fam217a, Fam219a, Fam219b, Fam220a, Fam221a, Fam221b, Fam222a, Fam222b, Fam227a, Fam227b, Fam229a, Fam229b,
Fam234a, Fam234b, Fam240a, Fam240b, Fam241a, Fam241b, Fam32a, Fam3a, Fam3b, Fam3c, Fam43a, Fam43b, Fam47e, Fam50a, Fam50b, Fam53a, Fam53b, Fam53c, Fam72a, Fam76a, Fam76b, Fam78a, Fam78b, Fam81a, Fam89a,
Fam89b, Fam8a1, Fam90a1b, Fam91a1, Fam98a, Fam98b, Fam98c, Fan1, Fanca, Fancb, Fancc, Fancd2, Fance, Fancf, Fancg, Fanci, Fancl, Fancm, Fank1, Fap, Far1, Far2, Farp1, Farp2, Fars2,
Farsa, Farsb, Fas, Fasl, Fasn, Fastk, Fastkd1, Fastkd2, Fastkd3, Fastkd5, Fat1, Fat4, Fate1, Fau, Faxc, Fbf1, Fbh1, Fbl, Fblim1, Fbll1, Fbln1, Fbln2, Fbln5, Fbln7, Fbn1,
Fbn2, Fbp1, Fbrs, Fbrsl1, Fbxl12, Fbxl13, Fbxl14, Fbxl15, Fbxl16, Fbxl17, Fbxl18, Fbxl19, Fbxl2, Fbxl20, Fbxl3, Fbxl4, Fbxl5, Fbxl6, Fbxl7, Fbxl8, Fbxl9, Fbxo10, Fbxo11, Fbxo15, Fbxo16,
Fbxo17, Fbxo21, Fbxo22, Fbxo24, Fbxo25, Fbxo27, Fbxo28, Fbxo30, Fbxo31, Fbxo32, Fbxo33, Fbxo34, Fbxo36, Fbxo38, Fbxo4, Fbxo40, Fbxo42, Fbxo44, Fbxo45, Fbxo46, Fbxo47, Fbxo48, Fbxo5, Fbxo6, Fbxo7,
Fbxo8, Fbxo9, Fbxw11, Fbxw17, Fbxw19, Fbxw2, Fbxw4, Fbxw5, Fbxw7, Fbxw8, Fbxw9, Fcamr, Fcer1a, Fcer1g, Fcf1, Fcgbp, Fcgr1, Fcgrt, Fcho1, Fcho2, Fchsd1, Fchsd2, Fcmr, Fcna, Fcnb,
Fcor, Fcrl1, Fcsk, Fdft1, Fdps, Fdx1, Fdx2, Fdxacb1, Fdxr, Fech, Fem1a, Fem1al, Fem1b, Fem1c, Fen1, Fer, Fer1l5, Fer1l6, Ferd3l, Fermt1, Fermt2, Ferry3, Fes, Fetub, Fev,
Fez1, Fez2, Ffar1, Ffar2, Ffar4, Fgd1, Fgd2, Fgd3, Fgd4, Fgd5, Fgd6, Fgf1, Fgf10, Fgf12, Fgf13, Fgf14, Fgf15, Fgf16, Fgf17, Fgf18, Fgf2, Fgf20, Fgf22, Fgf4, Fgf5,
Fgf6, Fgf8, Fgf9, Fgfbp3, Fgfr1, Fgfr1op2, Fgfr2, Fgfr3, Fgfr4, Fgfrl1, Fggy, Fgl2, Fh1, Fhad1, Fhdc1, Fhip1b, Fhip2a, Fhip2b, Fhit, Fhl1, Fhl2, Fhl3, Fhl4, Fhl5, Fhod1,
Fhod3, Fibcd1, Fibin, Fibp, Ficd, Fig4, Fign, Fignl1, Fignl2, Filip1, Filip1l, Fimp1, Fip1l1, Fis1, Fitm2, Fiz1, Fjx1, Fkbp10, Fkbp14, Fkbp15, Fkbp1a, Fkbp1b, Fkbp2, Fkbp3, Fkbp4,
Fkbp5, Fkbp7, Fkbp8, Fkbp9, Fkbpl, Fkrp, Fktn, Flacc1, Flad1, Flcn, Fli1, Flii, Flna, Flnb, Flot1, Flot2, Flrt1, Flrt2, Flrt3, Flt1, Flt3l, Flvcr1, Flvcr2, Flywch1, Flywch2,
Fmc1, Fmn1, Fmn2, Fmnl1, Fmnl2, Fmnl3, Fmo1, Fmo2, Fmo4, Fmod, Fmr1, Fmr1nb, Fn1, Fn3k, Fn3krp, Fnbp1, Fnbp1l, Fnbp4, Fndc1, Fndc10, Fndc11, Fndc3a, Fndc3b, Fndc3c1, Fndc4,
Fndc5, Fndc7, Fnip1, Fnip2, Fnta, Fntb, Focad, Folh1, Folr1, Fos, Fosb, Fosl1, Fosl2, Foxa1, Foxa2, Foxa3, Foxb1, Foxb2, Foxc1, Foxd1, Foxd2, Foxf1, Foxf2, Foxg1, Foxh1,
Foxj1, Foxj2, Foxj3, Foxk1, Foxk2, Foxl2, Foxm1, Foxn2, Foxn3, Foxn4, Foxo1, Foxo3, Foxo6, Foxp1, Foxp2, Foxp4, Foxr1, Foxred1, Foxred2, Foxs1, Fpgs, Fpgt, Fra10ac1, Fras1, Frat1,
Frat2, Frem1, Frem2, Frem3, Frg1, Frg2f1, Frmd3, Frmd4a, Frmd4b, Frmd5, Frmd6, Frmd8, Frmpd1, Frmpd3, Frrs1l, Frs2, Frs3, Fry, Fryl, Frzb, Fscn1, Fscn2, Fsd1, Fsd1l, Fst,
Fstl1, Fstl3, Fstl4, Fstl5, Ftcd, Fth1, Ftl1, Ftl1-ps1, Fto, Ftsj1, Ftsj3, Fubp1, Fubp3, Fuca1, Fuca2, Fundc1, Fundc2, Fuom, Furin, Fus, Fut1, Fut10, Fut4, Fut7, Fut8,
Fuz, Fv1, Fxn, Fxr1, Fxr2, Fxyd1, Fxyd2, Fxyd3, Fxyd5, Fyb1, Fyb2, Fyco1, Fyn, Fyttd1, Fzd1, Fzd10, Fzd2, Fzd3, Fzd4, Fzd5, Fzd6, Fzd7, Fzd8, Fzd9, Fzr1,
G0s2, G2e3, G3bp1, G3bp2, G430095P16Rik, G6pc3, G6pdx, Gaa, Gab1, Gab2, Gab3, Gabarap, Gabarapl1, Gabarapl2, Gabbr1, Gabbr2, Gabpa, Gabpb1, Gabpb2, Gabra1, Gabra2, Gabra5, Gabrb2, Gabrb3, Gabre,
Gabrg1, Gabrg2, Gabrg3, Gabrr1, Gabrr2, Gad1, Gad2, Gadd45a, Gadd45b, Gadd45g, Gadd45gip1, Gadl1, Gak, Gal, Gal3st1, Gal3st2, Gal3st4, Galc, Gale, Galk1, Galk2, Galns, Galnt1, Galnt10, Galnt11,
Galnt13, Galnt14, Galnt15, Galnt16, Galnt17, Galnt18, Galnt2, Galnt3, Galnt4, Galnt7, Galnt9, Galntl5, Galntl6, Galp, Galr2, Galr3, Galt, Gamt, Gan, Ganab, Ganc, Gap43, Gapdh, Gapdhs, Gapt,
Gapvd1, Gar1, Garem1, Garem2, Garin1a, Garin1b, Garin3, Garin5a, Garnl3, Garre1, Gars1, Gart, Gas1, Gas2, Gas2l1, Gas7, Gask1a, Gask1b, Gast, Gata2, Gata3, Gata3os, Gata3un, Gata4, Gata5,
Gatad1, Gatad2a, Gatad2b, Gatb, Gatc, Gatd1, Gatd3a, Gba1, Gba2, Gbe1, Gbf1, Gbgt1, Gbp10, Gbp11, Gbp2, Gbp4, Gbp5, Gbp6, Gbp7, Gbp9, Gbx1, Gbx2, Gc, Gca, Gcat,
Gcc1, Gcc2, Gcdh, Gcfc2, Gcgr, Gch1, Gchfr, Gck, Gckr, Gclc, Gclm, Gcn1, Gcnt1, Gcnt2, Gcnt7, Gcsh, Gda, Gdap1, Gdap1l1, Gdap2, Gde1, Gdf1, Gdf10, Gdf3, Gdf5,
Gdf6, Gdf9, Gdi1, Gdi2, Gdnf, Gdpd1, Gdpd2, Gdpd4, Gdpd5, Gdpgp1, Gem, Gemin2, Gemin4, Gemin5, Gemin6, Gemin7, Gemin8, Gen1, Get1, Get3, Get4, Gfap, Gfer, Gfi1b, Gfm1,
Gfm2, Gfod1, Gfod2, Gfpt1, Gfpt2, Gfra1, Gfra2, Gfus, Gfy, Gga1, Gga2, Gga3, Ggact, Ggct, Ggcx, Ggh, Ggn, Ggnbp1, Ggnbp2, Ggps1, Ggt1, Ggt5, Ggt6, Ggt7, Ggta1,
Gh, Ghdc, Ghitm, Ghr, Gid4, Gid8, Gigyf1, Gigyf2, Gimap6, Gimap7, Gimap8, Gimap9, Gin1, Ginm1, Gins1, Gins2, Gins3, Gins4, Gip, Gipc1, Gipc2, Gipc3, Git1, Git2, Gja1,
Gja4, Gja5, Gjb1, Gjb3, Gjb4, Gjb5, Gjc1, Gjc2, Gjd2, Gjd3, Gje1, Gk, Gk5, Gkap1, Gkn1, Gkn3, Gla, Glb1, Glb1l, Glb1l2, Glcci1, Glce, Gldc, Gldn, Gle1,
Glg1, Gli1, Gli2, Gli3, Glipr1, Glipr1l1, Glipr2, Glis1, Glis2, Glis3, Glmn, Glmp, Glo1, Glod4, Glp1r, Glra1, Glra3, Glrx, Glrx2, Glrx3, Glrx5, Gls, Gls2, Glt1d1, Glt28d2,
Glt8d1, Glt8d2, Gltp, Glud1, Glul, Glycam1, Glyctk, Glyr1, Gm10032, Gm10190, Gm10277, Gm10295, Gm10300, Gm10306, Gm10308, Gm10309, Gm10384, Gm10401, Gm10406, Gm1043, Gm10447, Gm10549, Gm10563, Gm10643, Gm10644,
Gm10645, Gm10699, Gm10715, Gm10717, Gm10718, Gm10719, Gm10720, Gm10722, Gm10750, Gm10754, Gm10762, Gm10775, Gm10778, Gm10800, Gm10840, Gm10842, Gm10845, Gm10912, Gm10941, Gm10945, Gm10961, Gm10964, Gm10974, Gm11034, Gm11037,
Gm11042, Gm11060, Gm11110, Gm11111, Gm11114, Gm11146, Gm11168, Gm11175, Gm11214, Gm1123, Gm11232, Gm11444, Gm11541, Gm11627, Gm11733, Gm11983, Gm11992, Gm12185, Gm12258, Gm12689, Gm12830, Gm13030, Gm14137, Gm14322, Gm14325,
Gm14326, Gm14401, Gm14403, Gm14410, Gm14443, Gm14692, Gm15217, Gm15446, Gm15557, Gm15737, Gm1587, Gm16181, Gm16253, Gm17268, Gm17455, Gm17472, Gm17606, Gm19345, Gm20390, Gm20422, Gm20431, Gm20441, Gm20449, Gm20458, Gm20479,
Gm20503, Gm20509, Gm20517, Gm20518, Gm20521, Gm20532, Gm20537, Gm20547, Gm20604, Gm20661, Gm20671, Gm20695, Gm20696, Gm20708, Gm20715, Gm20830, Gm20834, Gm21411, Gm21738, Gm2174, Gm21886, Gm21954, Gm21969, Gm21974, Gm21981,
Gm21985, Gm21992, Gm2237, Gm2381, Gm266, Gm26920, Gm26938, Gm26965, Gm27021, Gm27029, Gm28036, Gm28038, Gm28041, Gm28042, Gm28043, Gm28044, Gm28047, Gm28051, Gm28053, Gm28305, Gm28374, Gm28539, Gm28557, Gm28778, Gm29394,
Gm29427, Gm29609, Gm29666, Gm2a, Gm3086, Gm3248, Gm3336, Gm3604, Gm3625, Gm3646, Gm37240, Gm3727, Gm3739, Gm37988, Gm38303, Gm4131, Gm42669, Gm42674, Gm42688, Gm42791, Gm42878, Gm42957, Gm43302, Gm43552, Gm43720,
Gm43738, Gm44503, Gm4491, Gm4553, Gm4791, Gm4861, Gm4922, Gm49342, Gm49486, Gm49948, Gm5089, Gm5111, Gm5113, Gm5141, Gm525, Gm527, Gm5444, Gm5447, Gm5460, Gm5464, Gm5468, Gm5475, Gm5600, Gm5617, Gm5627,
Gm5784, Gm57858, Gm5930, Gm6034, Gm6569, Gm6658, Gm6871, Gm7008, Gm7073, Gm7168, Gm7324, Gm7945, Gm8108, Gm8113, Gm8127, Gm826, Gm8267, Gm9602, Gm973, Gm9758, Gm9776, Gm9817, Gm9903, Gm9922, Gm9925,
Gm9936, Gm9944, Gm9945, Gm9949, Gm9958, Gm9961, Gm9978, Gm9996, Gmcl1, Gmds, Gmeb1, Gmeb2, Gmfb, Gmfg, Gmip, Gmnn, Gmppa, Gmppb, Gmpr, Gmpr2, Gmps, Gna11, Gna12, Gna13, Gna15,
Gnai1, Gnai2, Gnai3, Gnal, Gnao1, Gnaq, Gnas, Gnat2, Gnat3, Gnaz, Gnb1, Gnb1l, Gnb2, Gnb4, Gne, Gng10, Gng11, Gng12, Gng13, Gng14, Gng2, Gng3, Gng4, Gng5, Gng7,
Gng8, Gngt2, Gnl1, Gnl2, Gnl3, Gnl3l, Gnmt, Gnpat, Gnpda1, Gnpda2, Gnpnat1, Gnptab, Gnrh1, Golga1, Golga2, Golga3, Golga4, Golga5, Golga7, Golga7b, Golgb1, Golim4, Golm1, Golm2, Golph3,
Golph3l, Golt1b, Gon4l, Gon7, Gopc, Gorab, Gorasp1, Gorasp2, Gosr1, Gosr2, Got1, Got2, Gpaa1, Gpalpp1, Gpank1, Gpat3, Gpat4, Gpatch1, Gpatch11, Gpatch2, Gpatch2l, Gpatch3, Gpatch4, Gpatch8, Gpbar1,
Gpbp1, Gpbp1l1, Gpc1, Gpc2, Gpc3, Gpc4, Gpc5, Gpc6, Gpcpd1, Gpd1, Gpd1l, Gpd2, Gper1, Gpha2, Gphn, Gphr, Gpi1, Gpld1, Gpm6b, Gpn1, Gpn2, Gpn3, Gpr101, Gpr107, Gpr108,
Gpr12, Gpr135, Gpr137, Gpr137c, Gpr139, Gpr141b, Gpr143, Gpr146, Gpr149, Gpr151, Gpr152, Gpr153, Gpr155, Gpr156, Gpr157, Gpr158, Gpr15lg, Gpr160, Gpr162, Gpr165, Gpr17, Gpr173, Gpr176, Gpr18, Gpr180,
Gpr183, Gpr19, Gpr20, Gpr21, Gpr25, Gpr3, Gpr35, Gpr37, Gpr39, Gpr4, Gpr45, Gpr55, Gpr6, Gpr63, Gpr65, Gpr68, Gpr75, Gpr83, Gpr85, Gpr88, Gprasp1, Gprasp2, Gprasp3, Gprc5a, Gprc5b,
Gprc5c, Gprin1, Gprin3, Gps1, Gps2, Gpsm1, Gpsm2, Gpsm3, Gpt, Gpt2, Gpx1, Gpx3, Gpx4, Gpx6, Gpx7, Gpx8, Gramd1a, Gramd1b, Gramd2a, Gramd2b, Gramd4, Grap, Grap2, Grb10, Grb14,
Grb2, Grb7, Greb1, Greb1l, Grem2, Grep1, Grhl1, Grhpr, Gria1, Gria3, Gria4, Grid1, Grid2, Grid2ip, Grifin, Grik2, Grik3, Grik4, Grik5, Grin1, Grin2a, Grin2b, Grin2c, Grin2d, Grin3a,
Grin3b, Grina, Grip1, Grip2, Grk1, Grk2, Grk3, Grk4, Grk5, Grk6, Grm2, Grm3, Grm6, Grm7, Grm8, Grn, Grpel1, Grpel2, Grsf1, Grtp1, Grwd1, Gsap, Gsc, Gscdt, Gsdma3,
Gsdme, Gse1, Gsg1, Gsk3a, Gsk3b, Gskip, Gsn, Gspt1, Gspt2, Gss, Gsta2, Gsta3, Gsta4, Gsta5, Gstcd, Gstk1, Gstm1, Gstm2, Gstm4, Gstm5, Gstm6, Gstm7, Gsto1, Gsto2, Gstp1,
Gstt1, Gstt2, Gstt3, Gstz1, Gsx1, Gsx2, Gtf2a1, Gtf2a2, Gtf2b, Gtf2e1, Gtf2e2, Gtf2f1, Gtf2f2, Gtf2h1, Gtf2h2, Gtf2h3, Gtf2h4, Gtf2h5, Gtf2i, Gtf2ird1, Gtf2ird2, Gtf3a, Gtf3c1, Gtf3c2, Gtf3c3,
Gtf3c4, Gtf3c5, Gtf3c6, Gtpbp1, Gtpbp10, Gtpbp2, Gtpbp3, Gtpbp4, Gtpbp6, Gtpbp8, Gtse1, Guca1a, Gucd1, Gucy1a1, Gucy1a2, Gucy1b1, Gucy1b2, Gucy2e, Gucy2g, Guf1, Guk1, Gulp1, Gusb, Gxylt1, Gyg1,
Gypc, Gys1, Gys2, Gzf1, H13, H1f0, H1f1, H1f10, H1f2, H1f3, H1f4, H2-Aa, H2-Ab1, H2-D1, H2-DMa, H2-DMb2, H2-Eb2, H2-K1, H2-M1, H2-M10.1, H2-M10.6, H2-M3, H2-M5, H2-M9, H2-Q10,
H2-Q4, H2-Q6, H2-Q7, H2-T13, H2-T22, H2-T23, H2-T24, H2ab3, H2ac10, H2ac11, H2ac12, H2ac13, H2ac15, H2ac18, H2ac20, H2ac21, H2ac22, H2ac23, H2ac4, H2ac6, H2ac7, H2ac8, H2aj, H2ax, H2az1,
H2az2, H2bc12, H2bc14, H2bc18, H2bc21, H2bc22, H2bc3, H2bc4, H2bc7, H2bc9, H3-3a, H3c1, H3c2, H4c1, H60b, H6pd, Habp4, Hacd1, Hacd2, Hacd3, Hacd4, Hace1, Hacl1, Hacl2, Hadh,
Hadha, Hadhb, Hagh, Haghl, Hal, Hand1, Hand2, Hap1, Hapln1, Hapln2, Hapln3, Harbi1, Hars1, Hars2, Has3, Haspin, Hat1, Haus1, Haus2, Haus3, Haus4, Haus5, Haus6, Haus7, Haus8,
Havcr1, Hax1, Hbegf, Hbp1, Hbq1a, Hbs1l, Hc, Hcar1, Hcar2, Hccs, Hcfc1, Hcfc1r1, Hcfc2, Hck, Hcls1, Hcn1, Hcn2, Hcn3, Hcn4, Hcrtr1, Hcrtr2, Hcst, Hdac1, Hdac10, Hdac11,
Hdac4, Hdac5, Hdac6, Hdac7, Hdac9, Hdc, Hddc2, Hddc3, Hdgf, Hdgfl2, Hdgfl3, Hdhd2, Hdhd3, Hdhd5, Hdlbp, Hdx, Heatr1, Heatr3, Heatr5a, Heatr5b, Heatr6, Hebp1, Hebp2, Heca, Hectd1,
Hectd2, Hectd3, Hectd4, Hecw1, Hecw2, Heg1, Helb, Hells, Helq, Helz, Helz2, Hemk1, Hemk2, Henmt1, Hepacam2, Heph, Herc1, Herc2, Herc3, Herc4, Herc6, Herpud1, Herpud2, Hes1, Hes2,
Hes5, Hes6, Hes7, Hexa, Hexb, Hexd, Hexim1, Hexim2, Hey2, Heyl, Hfe, Hfm1, Hgfac, Hgh1, Hgs, Hgsnat, Hhat, Hhatl, Hhex, Hhipl1, Hibadh, Hibch, Hic1, Hic2, Hid1,
Hif1a, Hif1an, Hif3a, Higd1a, Higd1b, Higd2a, Hikeshi, Hilpda, Hinfp, Hint1, Hint2, Hint3, Hip1, Hip1r, Hipk1, Hipk2, Hipk3, Hipk4, Hira, Hirip3, Hist1h2ap, Hivep1, Hivep2, Hivep3, Hjurp,
Hk1, Hk2, Hkdc1, Hlcs, Hlf, Hltf, Hlx, Hmbox1, Hmbs, Hmces, Hmcn1, Hmcn2, Hmg20a, Hmg20b, Hmga1, Hmgb1, Hmgb2, Hmgb3, Hmgb4, Hmgcl, Hmgcll1, Hmgcr, Hmgcs1, Hmgn1, Hmgn2,
Hmgn3, Hmgn5, Hmgxb3, Hmgxb4, Hmmr, Hmox1, Hmox2, Hmx1, Hmx2, Hmx3, Hnf1b, Hnf4a, Hnmt, Hnrnpa0, Hnrnpa1, Hnrnpa2b1, Hnrnpa3, Hnrnpab, Hnrnpc, Hnrnpd, Hnrnpdl, Hnrnpf, Hnrnph1, Hnrnph2, Hnrnph3,
Hnrnpk, Hnrnpl, Hnrnpll, Hnrnpm, Hnrnpr, Hnrnpu, Hnrnpul1, Hnrnpul2, Hoatz, Hoga1, Homer1, Homer2, Homer3, Homez, Hook1, Hook2, Hook3, Hopx, Hormad1, Hormad2, Hoxa1, Hoxa3, Hoxa4, Hoxa5, Hoxa6,
Hoxa7, Hoxa9, Hoxb1, Hoxb13, Hoxb2, Hoxb3, Hoxb4, Hoxb5, Hoxb6, Hoxb7, Hoxb9, Hoxc10, Hoxc11, Hoxc12, Hoxc13, Hoxc4, Hoxc5, Hoxc6, Hoxd1, Hoxd10, Hoxd12, Hoxd3, Hoxd4, Hoxd8, Hp,
Hp1bp3, Hpca, Hpcal1, Hpd, Hpf1, Hpgd, Hpgds, Hpn, Hprt1, Hps1, Hps3, Hps4, Hps5, Hps6, Hpse, Hr, Hras, Hrct1, Hrh1, Hrh3, Hrh4, Hrk, Hrnr, Hrob, Hs1bp3,
Hs2st1, Hs3st1, Hs3st2, Hs3st3a1, Hs3st3b1, Hs3st4, Hs3st5, Hs6st1, Hs6st2, Hs6st3, Hsbp1, Hscb, Hsd11b1, Hsd11b2, Hsd17b10, Hsd17b11, Hsd17b12, Hsd17b13, Hsd17b14, Hsd17b3, Hsd17b4, Hsd17b7, Hsd17b8, Hsd3b2, Hsd3b7,
Hsdl1, Hsdl2, Hsf1, Hsf2, Hsf2bp, Hsf4, Hsfy2, Hsp90aa1, Hsp90ab1, Hsp90b1, Hspa12a, Hspa12b, Hspa13, Hspa14, Hspa1a, Hspa1b, Hspa1l, Hspa2, Hspa4, Hspa4l, Hspa5, Hspa8, Hspa9, Hspb1, Hspb2,
Hspb6, Hspb8, Hspb9, Hspbap1, Hspbp1, Hspd1, Hspe1, Hspg2, Hsph1, Htatip2, Htatsf1, Htr1a, Htr1b, Htr1d, Htr1f, Htr2b, Htr3b, Htr4, Htr6, Htr7, Htra1, Htra2, Htra3, Htra4, Hunk,
Hus1, Huwe1, Hvcn1, Hyal1, Hyal2, Hyal3, Hycc1, Hycc2, Hydin, Hyi, Hykk, Hyls1, Hyou1, Hypk, Iah1, Iapp, Iars1, Iba57, Ibtk, Ica1, Icam1, Icam2, Icam5, Ice1, Ice2,
Icmt, Icosl, Id1, Id2, Id3, Id4, Ide, Idh1, Idh2, Idh3a, Idh3b, Idh3g, Idi1, Idnk, Ido2, Ids, Idua, Ier2, Ier3, Ier3ip1, Ier5, Ier5l, Iffo1, Iffo2, Ifi204,
Ifi205, Ifi207, Ifi208, Ifi211, Ifi213, Ifi27, Ifi30, Ifi44, Ifi44l, Ifi47, Ifih1, Ifit1bl1, Ifit2, Ifit3, Ifit3b, Ifitm1, Ifitm10, Ifitm2, Ifitm3, Ifitm7, Ifna13, Ifna15, Ifna4, Ifnar1, Ifnar2,
Ifnb1, Ifngr1, Ifngr2, Ifnl3, Ifnlr1, Ifrd1, Ifrd2, Ift122, Ift140, Ift172, Ift20, Ift22, Ift25, Ift27, Ift38, Ift46, Ift52, Ift54, Ift56, Ift57, Ift70a1, Ift70a2, Ift70b, Ift74, Ift80
